Disease: autosomal dominant sideroblastic anemia 4
Species: Xenopus laevis
Database: Alliance of Genome Resources disease annotations
Description: A sideroblastic anemia characterized by an autosomal dominant inheritance pattern.
Identifier: DOID:0060335
Synonyms: AUTOSOMAL DOMINANT SIDEROBLASTIC ANEMIA; SIDBA4; sideroblastic anemia 4
Parent terms: is a autosomal dominant disease; is a sideroblastic anemia
Evidence codes: IEA electronic annotation

Associated genes (2):
- hspa9.S (heat shock protein family A (Hsp70) member 9 S homeolog): implicated via orthology, IEA based on HSPA9 (Hsa)
- hspa9.L (heat shock protein family A (Hsp70) member 9 L homeolog): implicated via orthology, IEA based on HSPA9 (Hsa)
